SREBP signaling pathway
Gallus gallus, Gene Ontology annotations

The series of molecular signals from the endoplasmic reticulum to the nucleus generated as a consequence of decreased levels of one or more sterols (and in some yeast, changes in oxygen levels) and which proceeds through activation of a sterol response element binding transcription factor (SREBP) to result in up-regulation of target gene transcription.

Identifier: GO:0032933
Synonyms: endoplasmic reticulum to nucleus sterol response pathway; endoplasmic reticulum-nuclear sterol response pathway; ER to nucleus sterol response pathway; ER-nuclear sterol response pathway; positive regulation of sterol regulatory element binding protein target gene transcription; positive regulation of sterol regulatory element binding protein target gene transcription involved in sterol depletion response
Parent terms: is a ER-nucleus signaling pathway; is a cellular response to sterol depletion
Aspect: biological process
Evidence codes: IBA biological aspect of ancestor; IEA electronic annotation; ISS sequence or structural similarity

Genes annotated directly (8):
- ARHGEF10L (Rho guanine nucleotide exchange factor 10 like): involved in, IBA; IEA
- ERLIN1 (ER lipid raft associated 1): involved in, IEA
- ERLIN2 (ER lipid raft associated 2): involved in, IBA; IEA
- INSIG1 (insulin induced gene 1): involved in, IBA; IEA
- INSIG2 (insulin induced gene 2): involved in, IBA; IEA; ISS
- SCAP (SREBF chaperone): involved in, IEA; IBA
- SREBF1 (sterol regulatory element binding transcription factor 1): involved in, IEA
- SREBF2 (sterol regulatory element binding transcription factor 2): involved in, IEA
